Relations of Homo sapiens APLP1 in MSigDB transcription factor motif sets, through Pathway Commons

APLP1 has its expression controlled by GTF3A; SP1; TFAP2A; TFAP2C; YY1.